Term: nephrosis
Species: Homo sapiens
Database: DISEASES (Jensen lab), knowledge channel; confidence from 1 to 5
Description: A proteinuria that is characterized by the leaking of blood protein into the urine, swelling or edema, and degenerative lesions without inflammation.
Identifier: DOID:2527
Synonyms: nephroses
Parent terms: is a proteinuria
Child terms with annotated genes: nephrotic syndrome (6)

Genes annotated directly: confidence 5, MedlinePlus (5):
PLCE1, NPHS2, LAMB2, NPHS1, WT1

Further genes annotated to more specific terms (1):
SMARCAL1
